hsa00591 Linoleic acid metabolism
Homo sapiens, miEAA, miRWalk Pathways mature

microRNAs (20):
hsa-let-7b-5p hsa-miR-103a-3p hsa-miR-107 hsa-miR-10a-5p hsa-miR-124-3p hsa-miR-128-3p hsa-miR-132-3p hsa-miR-145-5p hsa-miR-146b-5p hsa-miR-15a-5p hsa-miR-27b-3p hsa-miR-30a-5p hsa-miR-335-5p hsa-miR-338-3p hsa-miR-449c-5p hsa-miR-488-3p hsa-miR-488-5p hsa-miR-9-5p hsa-miR-92b-3p hsa-miR-98-5p
